GO term: spatial regulation of meiotic DNA double-strand break formation involved in reciprocal meiotic recombination
Species: Candida parapsilosis CDC317
Database: Gene Ontology annotations
Description: Any process that modulates the distribution of sites along the chromosome where meiotic DNA double-strand break formation takes place as part of reciprocal meiotic recombination.
Identifier: GO:0062209
Synonyms: regulation of spatial distribution of meiotic DNA double-strand break formation involved in reciprocal meiotic recombination; regulation of spatial distribution of meiotic DSB formation involved in reciprocal meiotic recombination
Parent terms: is a regulation of meiotic DNA double-strand break formation involved in reciprocal meiotic recombination
Aspect: biological process
Evidence codes: IEA electronic annotation

Genes annotated directly (1):
- TEL1 (DNA-binding protein kinase): acts upstream of or within, IEA
